X-linked severe congenital neutropenia
Mus musculus, Alliance of Genome Resources disease annotations

A severe congenital neutropenia that has material basis in hemizygous activating mutation in WAS on chromosome Xp11.23.

Identifier: DOID:0112128
Synonyms: SCNX; XLN
Parent terms: is a severe congenital neutropenia; is a X-linked recessive disease
Evidence codes: IEA electronic annotation

Associated genes (1):
- Was (Wiskott-Aldrich syndrome): implicated via orthology, IEA based on WAS (Hsa)
